Gene list: hexose metabolic process (GO:0019318)
Species: Drosophila melanogaster
Database: FlyEnrichr library GO Biological Process 2018
Set type: genes annotated to a Gene Ontology biological process

Genes (25):
- Gal (beta galactosidase)
- Gale (UDP-galactose 4'-epimerase)
- CG10467 (uncharacterized protein)
- Hex-t2 (Hexokinase testis 2)
- CG4988 (uncharacterized protein)
- LManII (Lysosomal alpha-mannosidase II)
- alpha-Man-IIb (alpha-Mannosidase class II b)
- Pmm2 (Phosphomannomutase type 2)
- Gld (Glucose dehydrogenase)
- CG10996 (uncharacterized protein)
- LManV (Lysosomal alpha-mannosidase V)
- CG7322 (uncharacterized protein)
- fbp (fructose-1,6-bisphosphatase)
- alpha-Man-IIa (alpha-Mannosidase class II a)
- fng (fringe)
- LManIII (Lysosomal alpha-mannosidase III)
- LManVI (Lysosomal alpha-mannosidase VI)
- Galk (Galactokinase)
- CG32444 (uncharacterized protein)
- CG32445 (uncharacterized protein)
- LManIV (Lysosomal alpha-mannosidase IV)
- LManI (Lysosomal alpha-mannosidase I)
- HHEX (Hematopoietically expressed homeobox)
- Pgm1 (Phosphoglucose mutase 1)
- Fuca (alpha-L-fucosidase)
